Phenotype: Stroke-like episode
Species: Homo sapiens
Database: Human Phenotype Ontology gene annotations
Description: No consensus exists on what a stroke-like episode is, but these episodes can be functionally defined as a new neurological deficit, occurring with or without the context of seizures, which last longer than 24 hours.
Identifier: HP:0002401
Synonyms: Stroke-like episodes; Strokelike episodes
Parent terms: is a Stroke

Genes with this phenotype in their diseases (32):
- TTR (transthyretin): amyloidosis, hereditary systemic 1 (OMIM:105210)
- LRPPRC (leucine rich pentatricopeptide repeat containing): Congenital lactic acidosis, Saguenay-Lac-Saint-Jean type (ORPHA:70472, very frequent)
- MT-TQ (mitochondrially encoded tRNA glutamine): MELAS syndrome (OMIM:540000); MELAS (ORPHA:550, very frequent)
- HTRA1 (HtrA serine peptidase 1): Cerebral autosomal recessive arteriopathy-subcortical infarcts-leukoencephalopathy (ORPHA:199354, frequent)
- WFS1 (wolframin ER transmembrane glycoprotein): Wolfram syndrome 1 (OMIM:222300)
- MT-TH (mitochondrially encoded tRNA histidine): MELAS syndrome (OMIM:540000); MELAS (ORPHA:550, very frequent)
- MT-CO2 (mitochondrially encoded cytochrome c oxidase II): MELAS syndrome (OMIM:540000); MELAS (ORPHA:550, very frequent)
- MT-TF (mitochondrially encoded tRNA phenylalanine): MELAS syndrome (OMIM:540000); MELAS (ORPHA:550, very frequent)
- MT-TC (mitochondrially encoded tRNA cysteine): MELAS syndrome (OMIM:540000)
- MT-CYB (mitochondrially encoded cytochrome b): MELAS syndrome (OMIM:540000); Histiocytoid cardiomyopathy (ORPHA:137675, occasional)
- NDUFA8 (NADH:ubiquinone oxidoreductase subunit A8): mitochondrial complex I deficiency, nuclear type 37 (OMIM:619272, 1/2)
- MT-ND5 (mitochondrially encoded NADH dehydrogenase 5): MELAS syndrome (OMIM:540000); MELAS (ORPHA:550, very frequent)
- MT-ND6 (mitochondrially encoded NADH dehydrogenase 6): MELAS syndrome (OMIM:540000); MELAS (ORPHA:550, very frequent)
- DPM3 (dolichyl-phosphate mannosyltransferase subunit 3, regulatory): DPM3-CDG (ORPHA:263494, frequent)
- STIM1 (stromal interaction molecule 1): Stormorken syndrome (OMIM:185070, 3/3)
- AMACR (alpha-methylacyl-CoA racemase): Congenital bile acid synthesis defect type 4 (ORPHA:79095, occasional)
- PRNP (prion protein (Kanno blood group)): Inherited Creutzfeldt-Jakob disease (ORPHA:282166, frequent)
- MT-ND4 (mitochondrially encoded NADH dehydrogenase 4): MELAS (ORPHA:550, very frequent)
- MT-TK (mitochondrially encoded tRNA lysine): MELAS syndrome (OMIM:540000)
- RFT1 (RFT1 glycolipid translocator homolog): RFT1-CDG (ORPHA:244310, occasional)
- DPAGT1 (dolichyl-phosphate N-acetylglucosaminephosphotransferase 1): DPAGT1-CDG (ORPHA:86309, very rare)
- PMM2 (phosphomannomutase 2): PMM2-congenital disorder of glycosylation (OMIM:212065)
- LIG3 (DNA ligase 3): mitochondrial DNA depletion syndrome 20 (mngie type) (OMIM:619780, 2/7)
- MT-TS2 (mitochondrially encoded tRNA serine 2 (AGU/C)): MELAS syndrome (OMIM:540000); MELAS (ORPHA:550, very frequent)
- MT-ND1 (mitochondrially encoded NADH dehydrogenase 1): MELAS syndrome (OMIM:540000); MELAS (ORPHA:550, very frequent)
- MT-TW (mitochondrially encoded tRNA tryptophan): MELAS syndrome (OMIM:540000); MELAS (ORPHA:550, very frequent)
- MT-TS1 (mitochondrially encoded tRNA serine 1 (UCN)): MELAS syndrome (OMIM:540000); MELAS (ORPHA:550, very frequent)
- MT-TL1 (mitochondrially encoded tRNA leucine 1 (UUA/G)): MELAS syndrome (OMIM:540000); MELAS (ORPHA:550, very frequent)
- MT-CO1 (mitochondrially encoded cytochrome c oxidase I): MELAS syndrome (OMIM:540000); MELAS (ORPHA:550, very frequent)
- MT-TV (mitochondrially encoded tRNA valine): MELAS syndrome (OMIM:540000)
- MT-TL2 (mitochondrially encoded tRNA leucine 2 (CUN)): MELAS syndrome (OMIM:540000)
- MT-CO3 (mitochondrially encoded cytochrome c oxidase III): MELAS syndrome (OMIM:540000); MELAS (ORPHA:550, very frequent)

Genes in whose patients this phenotype was looked for and not seen (1):
- CMPK2 (cytidine/uridine monophosphate kinase 2): Idiopathic Basal Ganglia Calcification 10 (OMIM:621018, 0/3)
